GO term: negative regulation of cell-cell adhesion mediated by integrin
Species: Sus scrofa
Database: Gene Ontology annotations
Description: Any process that stops, prevents, or reduces the frequency, rate, or extent of cell-cell adhesion mediated by integrin.
Identifier: GO:0033633
Synonyms: negative regulation of cell-cell adhesion mediated by integrin complex
Parent terms: is a negative regulation of cell-cell adhesion; is a negative regulation of cell adhesion mediated by integrin; is a regulation of cell-cell adhesion mediated by integrin
Regulates: negatively regulates cell-cell adhesion mediated by integrin
Aspect: biological process
Evidence codes: IEA electronic annotation

Genes annotated directly (1):
- WNK1 (WNK lysine deficient protein kinase 1): involved in, IEA
